Relations of Homo sapiens ATP6V1E1 in curated interaction databases, through Pathway Commons

ATP6V1E1 interacts with ABCC2 (BioGRID) [PMID 22939629]; AIMP2 (BioGRID) [PMID 26344197]; ALDOA (BioGRID/HPRD) [PMID 11399750]; ALDOB (BioGRID/HPRD) [PMID 11399750]; ALDOC (BioGRID) [PMID 11399750]; ALYREF (BioGRID) [PMID 22939629]; APP (BioGRID) [PMID 21832049]; ATG5 (IntAct) [PMID 17353931]; ATP1B1 (BioGRID) [PMID 26344197]; ATP1B3 (BioGRID) [PMID 26344197]; ATP6AP2 (IntAct/BioGRID) [PMID 28514442, 35271311]; ATP6V0A1 (BioGRID) [PMID 22939629, 35271311]; ATP6V0A2 (IntAct/BioGRID) [PMID 28514442, 33961781]; ATP6V0A4 (BioGRID) [PMID 33961781]; ATP6V0D1 (BioGRID) [PMID 35271311]; ATP6V0E1 (HPRD) [PMID 12163484]; ATP6V1A (IntAct/BioGRID) [PMID 21674799, 26344197, 35271311]; ATP6V1B1 (IntAct/BioGRID) [PMID 21674799, 22939629, 26186194, 28514442, 33961781]; ATP6V1B2 (BioGRID) [PMID 22939629, 26344197, 33961781, 35271311]; ATP6V1C1 (BioGRID) [PMID 22939629, 35271311]; ATP6V1C2 (IntAct/BioGRID) [PMID 26186194, 28514442, 33961781]; ATP6V1D (BioGRID) [PMID 22939629, 26344197, 33961781, 35271311]; ATP6V1F (BioGRID) [PMID 22939629, 26344197, 35271311]; ATP6V1G1 (IntAct/BioGRID/HPRD) [PMID 16169070, 22863883, 22939629, 33961781, 35271311, 35831314]; ATP6V1G2 (BIND/IntAct/BioGRID/HPRD) [PMID 14667819, 33961781].
ATP6V1E1 interacts with ATP6V1H (BioGRID) [PMID 12163484, 22939629, 26344197, 33961781, 35271311]; AURKA (BioGRID) [PMID 32989298]; BCAR1 (IntAct) [PMID 28007913]; BCKDHA (BioGRID) [PMID 31536960]; CBL (BioGRID) [PMID 36470425]; CD55 (BioGRID) [PMID 22939629]; CHMP4B (IntAct/BioGRID) [PMID 26496610]; COX4I1 (BioGRID) [PMID 26344197]; CTPS1 (BioGRID) [PMID 35271311]; CYB5B (BioGRID) [PMID 31536960]; DEDD (IntAct) [PMID 20195357]; DMXL1 (BioGRID) [PMID 35271311]; DMXL2 (BioGRID) [PMID 35271311]; DNPH1 (HPRD) [PMID 12163484]; DRG1 (BioGRID) [PMID 35271311]; EMC8 (BioGRID) [PMID 31536960]; EPB41 (IntAct) [PMID 17353931]; GOLT1B (IntAct/BioGRID) [PMID 26496610]; HMGCS1 (BioGRID) [PMID 26344197]; HMOX2 (BioGRID) [PMID 31536960]; HNF4A (BIND) [PMID 14988562]; HSPA1A (BioGRID) [PMID 32687490]; HSPA1B (BioGRID) [PMID 32687490]; HSPA7 (BioGRID) [PMID 32687490]; HSPB2 (IntAct/BioGRID) [PMID 26465331].
ATP6V1E1 interacts with IFITM1 (BioGRID) [PMID 34709727]; JUN (IntAct) [PMID 25609649]; LAMTOR3 (BioGRID) [PMID 22939629]; LGALS9 (BioGRID) [PMID 31995728]; LONP1 (BioGRID) [PMID 31536960]; LRRC59 (BioGRID) [PMID 31536960]; MCC (IntAct) [PMID 17353931]; MED20 (IntAct/BioGRID) [PMID 25281560]; MESD (IntAct/BioGRID) [PMID 21900206]; NDUFS3 (BioGRID) [PMID 31536960]; NDUFS5 (BioGRID) [PMID 31536960]; NDUFS7 (BioGRID) [PMID 31536960]; NDUFS8 (BioGRID) [PMID 26344197, 31536960]; NHERF1 (HPRD) [PMID 10748165]; NNT (BioGRID) [PMID 31536960]; NPC1 (BioGRID) [PMID 33144569]; NUPR1 (BioGRID) [PMID 32780723]; P4HA1 (BioGRID) [PMID 31536960]; PICALM (BioGRID) [PMID 22939629]; PJA2 (BioGRID) [PMID 35918402]; POR (BioGRID) [PMID 31536960]; PPIF (BioGRID) [PMID 22939629]; PRKN (BioGRID) [PMID 35256949]; PSG9 (IntAct/BioGRID) [PMID 26186194, 28514442]; PTP4A2 (BioGRID) [PMID 36300783].
ATP6V1E1 interacts with RCN2 (BioGRID) [PMID 31536960]; RHOU (BioGRID) [PMID 31871319]; ROGDI (BioGRID) [PMID 35271311]; S100A10 (BioGRID) [PMID 22939629]; SAMHD1 (BioGRID) [PMID 22863883]; SCAMP3 (BioGRID) [PMID 22939629]; SCO2 (BioGRID) [PMID 22939629]; SCYL1 (BioGRID) [PMID 35271311]; SFXN1 (BioGRID) [PMID 22939629]; SLC25A24 (BioGRID) [PMID 31536960]; SLC30A5 (BioGRID) [PMID 22939629]; SOCS2 (BioGRID) [PMID 28883622]; SOS1 (HPRD) [PMID 11560919]; SOX2 (BioGRID) [PMID 34732716]; SRSF3 (BioGRID) [PMID 22939629]; SSBP1 (BioGRID) [PMID 22939629]; SUGP1 (BioGRID) [PMID 22939629]; TAGLN (IntAct) [PMID 32774160]; TCIRG1 (BioGRID) [PMID 22939629, 33961781]; TFRC (BioGRID) [PMID 31536960]; TGFB1 (BioGRID) [PMID 27684187]; TGOLN2 (IntAct/BioGRID) [PMID 29568061]; THY1 (BioGRID) [PMID 22939629]; TLDC2 (IntAct/BioGRID) [PMID 28514442, 33961781]; TMEM192 (BioGRID) [PMID 33545068].
ATP6V1E1 interacts with TMEM43 (BioGRID) [PMID 22939629]; TMOD2 (BioGRID) [PMID 26344197]; TRAF6 (HPRD) [PMID 16196101]; TRIM26 (BioGRID) [PMID 33869196]; TRIM67 (BioGRID) [PMID 36215168]; TYMS (BioGRID) [PMID 22939629]; UQCRC1 (BioGRID) [PMID 31536960]; UQCRH (BioGRID) [PMID 31536960]; VAPA (BioGRID) [PMID 22939629, 26344197]; VCP (BioGRID) [PMID 31536960]; WDR7 (BioGRID) [PMID 35271311]; XPNPEP1 (BioGRID) [PMID 22939629]; XRCC6 (IntAct/BioGRID/HPRD) [PMID 16169070]; YBX1 (BioGRID) [PMID 22939629]; YES1 (BioGRID) [PMID 22939629]; ZFP36 (BioGRID) [PMID 21784977]; ZFR (BioGRID) [PMID 22939629]; ZNF827 (BioGRID) [PMID 22939629]; ZRANB1 (BioGRID) [PMID 35944360].